# CHEMBL267475

Organism: Homo sapiens
Source: DSigDB
Evidence: PubChem bioassay activity

Targets (2):
- HPGD (15-hydroxyprostaglandin dehydrogenase): Potency 17.7828 uM
- VDR (vitamin D receptor): Potency 25.1189 uM
